Organism: Homo sapiens
Source: Harmonizome dataset HuGE Navigator Gene-Phenotype Associations
Set type: phenotype
Association: gene-phenotype associations by automated GWAS curation
Measurement: genetic association by text-mining

Genes (13):
TNF APOE IL6 PON1 LTA IL1B MTHFR F5 NOS3 KLC1 APOB ACE F2

Gene set: Hypoxia-Ischemia, Brain
